microRNA set: protein K27-linked ubiquitination
Species: Homo sapiens
Database: miEAA, miRPathDB GO Biological process mature

microRNAs (1):
hsa-miR-181a-5p
